Organism: Gallus gallus
Source: Gene Ontology annotations
Aspect: cellular component
Evidence codes: IBA biological aspect of ancestor

Genes annotated directly (3):
- P01875: part of, IBA
- A0A8V0XEJ5: part of, IBA
- A0A8V0XEJ0: part of, IBA

Further genes annotated to more specific terms (1):
JCHAIN

GO term: immunoglobulin complex, circulating
An immunoglobulin complex that is secreted into extracellular space and found in mucosal areas or other tissues or circulating in the blood or lymph. In its canonical form, a circulating immunoglobulin complex is composed of two identical heavy chains and two identical light chains, held together by disulfide bonds. Some forms of are polymers of the basic structure and contain additional components such as J-chain and the secretory component.
Identifier: GO:0042571
Synonyms: antibody
Parent terms: is a immunoglobulin complex; is a extracellular protein-containing complex
Child terms with annotated genes: IgA immunoglobulin complex, circulating (1); IgM immunoglobulin complex, circulating (1)
